GO term: anoikis
Species: Gallus gallus
Database: Gene Ontology annotations
Description: Apoptosis triggered by inadequate or inappropriate adherence to substrate e.g. after disruption of the interactions between normal epithelial cells and the extracellular matrix.
Identifier: GO:0043276
Synonyms: detachment induced cell death; suspension induced apoptosis
Parent terms: is a apoptotic process
Aspect: biological process
Evidence codes: IEA electronic annotation

Genes annotated directly: involved in, IEA (4):
- DAPK2 (death associated protein kinase 2)
- SIK1 (salt inducible kinase 1)
- STK11 (serine/threonine kinase 11)
- TSC2 (tuberous sclerosis 2)
